Compounds and their targets, Probes & Drugs
Organism: Homo sapiens
Each line gives the genes, then the name.

BCL2 (biochemical pActivity 5.11) -> PD146156
BCL2 (biochemical pActivity 5.11) -> PD147427
BCL2 (biochemical pActivity 5.11; cellular pActivity 5.3) -> PD145539
BCL2 (biochemical pActivity 5.17) -> PD146617
BCL2 (biochemical pActivity 5.27) -> PD145497
BCL2 (biochemical pActivity 5.28) -> PD147286
BCL2 (biochemical pActivity 5.37) -> PD147071
BCL2 (biochemical pActivity 5.37); BAD (biochemical pActivity 5.62); BCL2L2 (biochemical pActivity 5.64) -> PD145761
BCL2 (biochemical pActivity 5.39) -> PD146460
BCL2 (biochemical pActivity 5.47); MCL1 (biochemical pActivity 6.42) -> PD145733
BCL2 (biochemical pActivity 5.52) -> PD146821
BCL2 (biochemical pActivity 5.54); BCL2L2 (biochemical pActivity 4.27) -> PD145233
BCL2 (biochemical pActivity 5.58); MCL1 (biochemical pActivity 6.47) -> PD147936
BCL2 (biochemical pActivity 5.6) -> PD145466
BCL2 (biochemical pActivity 5.6); BCL2L1 (biochemical pActivity 5.22) -> PD145224
BCL2 (biochemical pActivity 5.64) -> PD127977
BCL2 (biochemical pActivity 5.64) -> PD146143
BCL2 (biochemical pActivity 5.66) -> PD147026
BCL2 (biochemical pActivity 5.67) -> PD145705
BCL2 (biochemical pActivity 5.68; cellular pActivity 5.5); MCL1 (cellular pActivity 5.35) -> MCL-1/BCL-2-IN-1
BCL2 (biochemical pActivity 5.7) -> PD145897
BCL2 (biochemical pActivity 5.72) -> PD147893
BCL2 (biochemical pActivity 5.77); BCL2L2 (biochemical pActivity 5.89); BAD (biochemical pActivity 6.01) -> PD146812
BCL2 (biochemical pActivity 5.8) -> PD182432
BCL2 (biochemical pActivity 5.89) -> ANTIMYCIN A3
BCL2 (biochemical pActivity 5.89) -> YC-137
BCL2 (biochemical pActivity 5.92) -> PD147405
BCL2 (biochemical pActivity 5.92; cellular pActivity 5.4) -> PD145270
BCL2 (biochemical pActivity 5.98) -> PD146187
BCL2 (biochemical pActivity 6.05) -> PD146540
BCL2 (biochemical pActivity 6.06); MCL1 (biochemical pActivity 6.24) -> Anthragallol
BCL2 (biochemical pActivity 6.1); BAD (biochemical pActivity 4.91) -> PD146325
BCL2 (biochemical pActivity 6.13) -> PD147297
BCL2 (biochemical pActivity 6.17); BAD (biochemical pActivity 4.6) -> PD147797
BCL2 (biochemical pActivity 6.28); MCL1 (biochemical pActivity 8.33) -> PD134251
BCL2 (biochemical pActivity 6.31); MCL1 (biochemical pActivity 8.36) -> PD134246
BCL2 (biochemical pActivity 6.55); BAD (biochemical pActivity 5.29) -> PD147054
BCL2 (biochemical pActivity 6.56); BAD (biochemical pActivity 5.16) -> PD145909
BCL2 (biochemical pActivity 6.6); BAD (biochemical pActivity 5.1) -> PD146793
BCL2 (biochemical pActivity 6.64) -> Epigallo Catechin Gallate
